# Navacaprant

Organism: Homo sapiens
Source: Probes & Drugs

Targets (4):
- KCNH2 (potassium voltage-gated channel subfamily H member 2): cellular pActivity 9.0
- OPRM1 (opioid receptor mu 1): antagonist; biochemical pActivity 6.96; cellular pActivity 6.96
- OPRK1 (opioid receptor kappa 1): antagonist; biochemical pActivity 9.1; cellular pActivity 9.1; drug target
- OPRD1 (opioid receptor delta 1): antagonist; biochemical pActivity 5.19; cellular pActivity 5.19
